Organism: Homo sapiens
Source: Human Phenotype Ontology gene annotations

Genes with this phenotype in their diseases (23):
- ADGRG1 (adhesion G protein-coupled receptor G1): Bilateral perisylvian polymicrogyria (ORPHA:98889, occasional); Bilateral frontoparietal polymicrogyria (ORPHA:101070, very frequent)
- B3GALNT2 (beta-1,3-N-acetylgalactosaminyltransferase 2): muscular dystrophy-dystroglycanopathy (congenital with brain and eye anomalies), type a, 11 (OMIM:615181, 2/7)
- BLTP1 (bridge-like lipid transfer protein family member 1): Alkuraya-Kucinskas syndrome (OMIM:617822)
- CDC42 (cell division cycle 42): Takenouchi-Kosaki syndrome (ORPHA:487796, occasional)
- COG1 (component of oligomeric golgi complex 1): COG1-CDG (ORPHA:263508, occasional)
- FKRP (fukutin related protein): muscular dystrophy-dystroglycanopathy (congenital with brain and eye anomalies), type A5 (OMIM:613153); muscular dystrophy-dystroglycanopathy (congenital with brain and eye anomalies), type A1 (OMIM:236670)
- FKTN (fukutin): muscular dystrophy-dystroglycanopathy (congenital with brain and eye anomalies), type A1 (OMIM:236670)
- GPSM2 (G protein signaling modulator 2): Chudley-McCullough syndrome (OMIM:604213, 8/9); Chudley-McCullough syndrome (ORPHA:314597, occasional)
- IDH1 (isocitrate dehydrogenase (NADP(+)) 1): Metaphyseal chondromatosis with D-2-hydroxyglutaric aciduria (ORPHA:99646, occasional)
- KIAA0586 (KIAA0586): Joubert syndrome 23 (OMIM:616490, 1/9)
- LAMA1 (laminin subunit alpha 1): ataxia - intellectual disability - oculomotor apraxia - cerebellar cysts syndrome (OMIM:615960); Ataxia-intellectual disability-oculomotor apraxia-cerebellar cysts syndrome (ORPHA:370022, very frequent)
- LARGE1 (LARGE xylosyl- and glucuronyltransferase 1): muscular dystrophy-dystroglycanopathy (congenital with brain and eye anomalies), type A1 (OMIM:236670)
- MICU1 (mitochondrial calcium uptake 1): proximal myopathy with extrapyramidal signs (OMIM:615673, 1/1)
- PI4KA (phosphatidylinositol 4-kinase alpha): Bilateral perisylvian polymicrogyria (ORPHA:98889, occasional); polymicrogyria, perisylvian, with cerebellar hypoplasia and arthrogryposis (OMIM:616531)
- POMGNT1 (protein O-linked mannose N-acetylglucosaminyltransferase 1 (beta 1,2-)): muscular dystrophy-dystroglycanopathy (congenital with brain and eye anomalies), type A3 (OMIM:253280)
- POMT1 (protein O-mannosyltransferase 1): muscular dystrophy-dystroglycanopathy (congenital with impaired intellectual development), type B, 1 (OMIM:613155); muscular dystrophy-dystroglycanopathy (congenital with brain and eye anomalies), type A1 (OMIM:236670)
- POMT2 (protein O-mannosyltransferase 2): muscular dystrophy-dystroglycanopathy (congenital with brain and eye anomalies), type A2 (OMIM:613150); muscular dystrophy-dystroglycanopathy (congenital with brain and eye anomalies), type A1 (OMIM:236670)
- PTBP1 (polypyrimidine tract binding protein 1): STAD syndrome (OMIM:621495, 1/1)
- RAC1 (Rac family small GTPase 1): intellectual developmental disorder, autosomal dominant 48 (OMIM:617751); Microcephaly-corpus callosum and cerebellar vermis hypoplasia-facial dysmorphism-intellectual disability syndrome (ORPHA:500159, occasional)
- RXYLT1 (ribitol xylosyltransferase 1): muscular dystrophy-dystroglycanopathy (congenital with brain and eye anomalies), type a, 10 (OMIM:615041, 9/9)
- SKOR2 (SKI family transcriptional corepressor 2): Valence-Farazi cerebellar ataxia syndrome (OMIM:621386, 1/1)
- SRPX2 (sushi repeat containing protein X-linked 2): Bilateral perisylvian polymicrogyria (ORPHA:98889, occasional)
- THOC2 (THO complex subunit 2): X-linked intellectual disability-short stature-overweight syndrome (ORPHA:457240, occasional)

Further genes annotated to more specific terms (1):
ARMC9

Phenotype: Cerebellar dysplasia
Cerebellar dysplasia (abnormal growth or development) is defined by abnormal cerebellar foliation, white matter arborization, and gray-white matter junction. Cerebellar dysplasia is a neuroimaging finding that describes abnormalities of both the cerebellar cortex and white matter and is associated with variable neurodevelopmental outcome. Dysplasia may globally involve the cerebellum or affect only one cerebellar hemisphere. In addition, cerebellar dysplasia may be associated with cortical/subcortical cysts.
Identifier: HP:0007033
Parent terms: is a Abnormal cerebellum morphology
Child terms with annotated genes: Superior cerebellar dysplasia (1)
